Gene set: MP_AORTIC_VALVE_STENOSIS
Species: Mus musculus
Database: MSigDB 2026.2.Mm, Mammalian Phenotype Ontology
Description: abnormal narrowing or constriction of the aortic valve
Exact source: MP:0006117

Members (19):
Ackr3, Adam19, Adamts19, Egfr, Galnt1, Hbegf, Hey2, Hoxa3, Invs, Kcnj8, Klf3, Mus81, Nkx2-5, Phc1, Plce1, Sos1, Tnf, Vgll4, Wrn
